Organism: Homo sapiens
Source: ChEA3 tissue library, other lower GI
Content: genes co-expressed with the factor in samples of this tissue

Co-expressed genes (300):
CCM2, YIPF3, ZGPAT, HYI, CCDC137, DRAP1, PIAS4, PRPF6, TAF6, GPR137, C19orf25, STOML1, ARF5, TMUB2, NPRL3, S1PR2, RHBDD3, MICOS13, RELA, RPL18, PPDPF, NUBP2, RFX1, INTS5, MRPS21,
URM1, CSNK2B, RAB13, TIMM44, RFXANK, EIF3CL, GPX4, MAP1S, ALG3, DDX49, TCF25, HSD17B10, CRTC1, IKBKG, NOSIP, NELFA, NDUFB10, UBE2M, REX1BD, DGCR6L, EMC6, PPP5C, RABAC1, ACOT2, TRAPPC1,
NTHL1, RPS12, MAP2K7, RPS28, COPE, SHARPIN, VPS28, DNAJC4, NDUFS6, G6PC3, PMFBP1, C1orf35, PLOD3, MAN1B1, S100A13, ISOC2, SH3BGRL3, SLC35H1, FAU, NDUFS3, GTPBP3, NDUFB2, PSMC5, NDUFA13, SPAG7,
SDR39U1, KRTCAP2, PDAP1, RPS15, MED25, MRPS18B, AKT1S1, CCDC124, RPL36, SGF29, SEC11A, NDUFB11, KDELR1, ESS2, NOC2L, WDR83OS, RPS17, RBM42, APRT, RAB24, HARS1, EDF1, BTF3, YJU2, POLR2L,
PSME1, CIAO3, COX4I1, DDA1, TOMM7, FADS3, PSMB6, ROMO1, COX8A, QTRT1, BANF1, POLR2E, GET3, RHOC, COX6C, MUTYH, MLST8, ARL8A, POLR2F, DGCR6, TIMM17B, SF3B4, NELFE, COX5B, POLD4,
PHLDB3, SUGP1, TEX264, GDI1, SURF6, OTUB1, UQCRQ, RNASEK, UQCR11, NAGK, TMEM208, NME3, LAMTOR1, MANBAL, DPM3, PIN1, SSR4, MRPL24, RNASEH2C, SNRPD3, TRMT112, UBA52, PNKD, COX6A1, S100A16,
COPS9, LMF1, NDUFB8, HS1BP3, ACAD9, C12orf57, MRPL27, CUTA, NDUFAF3, STUB1, ZNHIT1, MRPL12, SNX17, FAM50A, METTL26, ELOB, COX7C, NTMT1, SCNM1, MED29, POLR2G, MRPL34, PSMB7, EIF3G, H2AJ,
PARK7, RPL29, ATP5MJ, CTDNEP1, UBL5, SF3A2, RPL19, PHPT1, DYRK1B, NDUFB7, CREB3, ISG15, U47924.6, B3GAT3, MPLKIP, MOB3A, FIS1, ATP6V1E1, TADA3, NDUFS5, WBP4, ATP5MF, SARS2, PKN1, XRCC1,
PRRT3, RPS15A, UBXN1, CCDC12, CRCP, TIMM8B, DDT, RABEPK, P4HTM, AC012314.1, AC012314.2, AC012314.3, AC012314.4, AC012314.5, AC012314.6, PSMG3, WBP1, METRN, OXA1L, OST4, RPS29, TECR, PPAN, PTPN23, RBM10,
PIGQ, RPL36AL, PYCR3, EIF2S2, RBX1, MED16, TRAPPC4, TRAPPC3, RPS21, SIVA1, NAPA, SLC19A1, BAD, NDUFA11, TMEM219, CHCHD2, UQCR10, ENTR1, THAP8, ARID5A, CLPP, SLC25A11, UQCRH, NDUFS8, MRPL57,
NDUFB9, SELENOW, MAP3K6, ATP6V1F, C11orf98, ZNF428, NUPR1, RPL37, SPCS1, LRFN4, BBLN, RPS9, NEDD8, FKRP, WDR13, NDUFA12, RPS5, ABCF1, SLC25A6, RRAS, TMA16, ADRM1, NUDT1, MED15P9, TIMM13,
ABCB8, SHKBP1, PTPA, PMF1, CDK11B, DDX54, ANAPC11, PLTP, BCAT2, FAM222B, PRR14, TMSB4XP4, PFDN5, COX14, ATP5PO, NFIC, C1orf159, PRMT2, ATP5PF, CIAO2B, EIF4E2, MZT2B, SURF2, MRPL20, RILPL1

Transcription factor: NAIF1 (nuclear apoptosis inducing factor 1)
